Organism: Homo sapiens
Source: Harmonizome dataset Klijn et al., Nat. Biotechnol., 2015 Cell Line Gene CNV Profiles
Set type: cell line
Association: gene-cell line associations by copy number variation of gene across cell lines
Measurement: copy number variation by microarray

High copy number (1221):
EID3 ARPC5L RPL35 WDR38 TXNRD1 NUDT7 MIR640 GATAD2A VAT1L SUGP1 MAU2 TSSK6 NDUFA13 UTP15 ANKRA2 TM6SF2 YJEFN3 CILP2 LPAR2 GMIP PBX4 CERS6 KLF16 ABHD17A ADAT3
SCAMP4 MIR4774 CSNK1G2-AS1 LRP2 CERS6-AS1 ATP13A1 NCAN REXO1 LOC100288123 HAPLN4 B3GALT1 MIR1909 RBMS1 MIR4785 ITGB6 TTN-AS1 TTN NOSTRIN SPC25 GRB14 PDK1 MYO3B ITGA6 GCFC2 ANXA4
MRPL19 MIR1246 RAPGEF4-AS1 RAPGEF4 PJVK PLEKHA3 FKBP7 HOXD4 HOXD3 MIR10B HAGLR HOXD1 HOXD9 EVX2 HOXD12 HOXD13 HOXD10 HOXD11 HOXD8 HOXD-AS2 LINC01116 CERKL ITGA4 PRKRA MIR4437
UBE2E3 ITPRID2 CCDC141 PDF COG8 NIP7 H3P6 CHRNA1 WIPF1 NEUROD1 CWC22 MAP3K20 PDE11A MAP3K20-AS1 ZNF385B LOC100128905 SP3 MTX2 TMED6 PPP1R1C SESTD1 OSBPL6 ZNF90 STK39 ZNF682
MIR1258 NCKAP1 LOC100130171 HNRNPA3 MIR4444-1 ZNF253 NFE2L2 ZNF506 LINC00663 RBM45 MIR3128 ZNF93 CDCA7 TERF2 ZNF101 PDE1A LOC100130691 LOC100287160 CYB5B IFT70A AGPS IFT70B DUSP19 NUP35 ZNF14
VPS4A FRZB MIR1538 DNAJC10 LAMTOR5 PROK1 AKR1C4 G6PC2 KCNA10 CYMP KCNA2 CLEC3A ZNF486 AKR1C8 DIPK2A AKR1C3 PLA2R1 GPR155 BPIFB1 AKR1C2 JPH3 BPIFA2 BPIFA3 BPIFA1 BPIFA4P
NOL4L DRC8 TSPYL3 PLAGL2 CACNA2D3 POFUT1 CDK5RAP1 SNTA1 DLGAP4 DOCK3 ESRG GLT8D1 SNORD19 SNORD69 GNL3 SNORD19B SPCS1 MIR1825 TM9SF4 PBRM1 EPB41L1 ASXL1 NEK4 AAR2 CACNA2D3-AS1
MAPRE1 DNMT3B EFCAB8 LOC149950 SUN5 AKR1C1 ACBD3 BPIFB2 SLA2 TGIF2-RAB5IF RAB5IF TGIF2 NEURL2 CTSA ITIH3 MYL9 MIR4787 CBFA2T2 PLTP WNT5A BPIFB3 PCIF1 COMMD7 ITIH1 ZNF335
SMARCC1 IQCF6 IQCF4P IQCF5 IQCF2 IQCF3 GRM2 TEX264 TASOR KIF3B UQCC5 NDRG3 BPIFB6 STIMATE-MUSTN1 STIMATE BAP1 PHF7 DNAH1 GPR62 NT5DC2 MIR135A1 WDR82 MIRLET7G GLYCTK CACNA1D
PCBP4 ABHD14B CCDC66 SPATA25 KIF9-AS1 PARP3 LRTM1 BPIFB4 CHDH ACTR8 SELENOK IQCF1 ITIH4 MUSTN1 ERC2 ABHD14A ARHGEF3 STAB1 ZSWIM1 RAD54L2 RBM6 DCAF1 APEH SFMBT1 RRP9
CSPG5 ABHD14A-ACY1 SEMA3G TNNC1 NR2C2AP ALAS1 TLR9 TWF2 ACY1 IL17RB RPL29 RBM15B DHX30 PPM1M MANF LINC00696 GHRH DUSP7 SETD2 NRADDP NBEAL2 RPN2 AMIGO3 RNF123 MST1
NECAB3 C20orf144 MIR3938 CCDC12 PPP1R16B NISCH ERC2-IT1 SRC MON1A MIR1226 QRICH1 MAP4 ZNF589 SPAG4 ELP6 POC1A RBM5 DSN1 RBM5-AS1 SCAP BSN FER1L4 RFT1 TOPAZ1 TCAIM
SHISA5 ZMYND10 MANBAL PRSS42P IP6K2 PRSS46P PRSS45P MTCL2 TMEM89 GMPPB MIR711 COL7A1 UQCRC1 UCN2 MST1R IL17RD PRSS50 PTPN23 ERGIC3 MIR4443 CAMP ZNF35 P4HTM KIAA1143 KIF15
ZNF501 ZNF502 SLC26A6 CYB561D2 KLHL18 RHOA ARF4 GPX1 PFKFB4 CDHR4 PDE12 NPRL2 RASSF1 IP6K1 E2F1 TMIE ZNF197 RPRD1B TMEM115 INKA1 MIR5193 DAG1 KIF9 ACTL10 C3orf62
UBA7 STGC3 MIR4271 HCK BSN-DT TKT HYAL1 NICN1 AMT TCTA PTH1R DNAH12 TRAIP ARIH2 NME6 USP4 MMP9 HYAL2 TREX1 ARIH2OS LOC100128028 CAMKV DALRD3 WDR6 MIR425
NDUFAF3 MIR191 IMPDH2 QARS TUSC2 ATRIP APPL1 C3orf18 USP19 PRKAR2A HEMK1 NCKIPSD MIR4793 CELSR3 LAMB2 SPINK8 CISH ARHGAP40 MIR138-1 SACK1D LIMD1 MIR2115 SLC25A20 PXMP4 TTI1
CPNE1 SEMA3F-AS1 ASB14 TMEM42 MIR564 TGM4 PRKAR2A-AS1 GNA12 CACNA2D2 ZKSCAN7 DENND6A TOMM34 ZDHHC3 CEP250 MYL3 MAPKAPK3 LSMEM2 SEMA3B NAA80 HYAL3 IFRD2 IHO1 PABPC1L ZNF660 SLMAP
SPATA12 SLC6A20 ARHGEF3-AS1 SNORA71E SNORA60 SNHG11 SNORA71C SNORA71D SNHG17 SNORA71B SNORA71A EXOSC7 SLC35H1 C20orf173 DNASE1L3 ALS2CL GNAI2 ANO10 C20orf203 DCP1A ABHD6 LARS2-AS1 TMA7 FBXW12 CXCR6
LIMD1-AS1 FYCO1 SACM1L FLNB CDC25A ZNF341 LAMB2P1 CCR3 CRIPTO SLC12A5 CDH22 RBM12 ZNF852 ZNF445 SLC38A3 GNAT1 ABHD5 C3orf86P LOC100506319 ULK4 LARS2 NFS1 SLC16A4 CCM2L ZSWIM3
TGM2 LRRC2 CCR9 MROH8 SEMA3F CCDC51 PLXNB1 LOC100132146 CCR1 LZTFL1 CD40 NCOA5 MIR566 FLNB-AS1 HESX1 STK4-DT CCRL2 MIR1289-1 CCR2 CCR5 SLC32A1 PRKCD RBM39 CCDC71 KLHDC8B
CIMIP7 RPP14 ACTR5 CFAP20DC CHMP4B LTF RTP3 VSTM2L ELMO2 ROMO1 SNRK SNRK-AS1 ADIG NNAT BLCAP CLEC3B RALY RALGAPB PXK CTNNBL1 NGLY1 NORAD TOP2B YWHAB MYH7B
MIR499A MIR499B MIR4755 GDF5 LOC339568 DHX35 GSS AHCY ASIP AZI2 XCR1 SLC2A10 GDF5-AS1 CMC1 ACSS2 ACOX2 CARD11 KCNS1 OXSM STK4 LINC00692 XKR7 FRG2C CNBD2 PHF20
TP53RK EIF2S2 LOC285299 PDHB ACOT8 TMEM158 MIR548O2 CDCP1 VENTXP7 MIR4442 MIR3193 WFDC5 ID1 FLJ20518 DUX5 DUX3 LINC00028 TRAK1 TRPC4AP ZCWPW2 MYLK2 KCTD6 SNX21 SCAND1 LINC00960
TMEM102 GASK1A BPI SLC4A7 RPL36P20 FOXS1 CTNNB1 FGF11 R3HDML DUSP15 HM13 MCTS2 HM13-AS1 TPX2 GEMIN2P2 MMP24 MYRIP EDEM2 EIF6 SACK1C POMGNT2 REM1 LBP PTPRG MOBP
CYP8B1 THRB-AS1 DEFB124 UQCC1 TLDC2 KCNH8 CCDC13 CCDC13-AS1 KRABD1-AS1 KRABD1 UBE2C ZNF385D SNORA6 SNORA62 ZNF662 RPSA DNTTIP1 ZNF663P MKRN7P LOC100287792 FAM107A WFDC12 SATB1 BCL2L1 GGT7
MIR4273 ZBTB47 PKIG SPEM1 CCK SPEM2 TNNC2 LYZL4 KLHL40 HHATL NKTR COX4I2 SS18L2 ZNF717 SEC22C PROCR MIR4792 CMTM6 ADA KIAA1755 ACKR2 MIR4275 LKAAEAR1 OPRL1 NEK10
NPBWR2 HIGD1A MIR4791 HNF4A ROBO2 PDRG1 SLPI MAFB KCNK15 RARB MIR3646 SLC13A3 LINC00693 ZNF620 ZNF619 RPL14 SLC25A38 ZNF621 APRG1 NLGN2 TTPAL RIMS4 PTPRG-AS1 SEMG2 PI3
SULF2 DYNC1LI1 SERINC3 EIF1B-AS1 EIF1B CSRNP1 TTC21A OCSTAMP RPL15 NKIRAS1 ENTPD3 ENTPD3-AS1 CCN5 NR1D2 CEP15 MATN4 XIRP1 TTLL9 UBE2E2 LOC100652807 SEMG1 RBPJL PLCG1 DSTNP4 GOLGA4
KCNG1 LINC01260 GORASP1 LOC100130503 LINC00691 CNTN3 EYA2 ZNF334 UBE2E1 MIR128-2 ARPP21 ZHX3 VIPR1 WDR48 CX3CR1 EPM2AIP1 MLH1 LINC01370 STT3B CCR8 THRB UBE2E2-DT ITGA9 SAMHD1 ACVR2B
BCAS4 OSBPL10-AS1 EXOG LRRC3B WFDC3 DEFB123 PEDS1 ID2B STAC LINC00489 EBLN2 FEZF2 DEFB122 DEFB121 EOMES MYD88 FBXL2 SGO1 SGO1-AS1 CNOT10 MIR26A1 GADL1 TGFBR2 CMTM7 EMILIN3
LPIN3 UBP1 KAT2B PPP4R2 ACAA1 EDN3 OXSR1 CTDSPL TOP1 LRRFIP2 SNTN FAM3D EFHB HMGB3P1 MIR1324 TMEM256 PP2D1 DEFB119 TAFA1 LOC100506470 C3orf49 TMEM256-PLSCR3 ACVR2B-AS1 VILL PLCD1
GXYLT2 MIR646 NCOA6 LOC100128988 MIR3135A SCN11A PEDS1-UBE2V1 LOC339862 DEFB118 SUCLG2 SCN5A PLSCR3 RBL1 YPLR6490 MIR646HG TRANK1 TP53INP2 DCLK3 THOC7 ATXN7 PIGU SCN10A RAB5A CHD6 TRIM71
CMTM8 DLEC1 SLC22A13 LINC00698 CADPS CPLX1 KBTBD8 MIR4325 LOC100129917 SLC22A14 OSBPL10 TNK1 GBE1 CLASP2 ADNP XYLB MIR4533 ZNF831 ZNF860 CRTAP SYS1 NFATC2 TP53TG5 SYS1-DBNDD2 SDC4
PDZRN3 SYNPR SUSD5 LRIG1 SLC25A26 LINC02027 SYNPR-AS1 FGR MIR324 SHQ1 GPD1L PHF23 DVL2 CLDN7 ELP5 CTDNEP1 GABARAP ZFAS1 TMPPE ACADVL DLG4 ZMYND8 DDX27 SNORD12C SNORD12B
SNORD12 ZNFX1 CCR4 CEBPB RAE1 SPO11 PSMD6 PSMD6-AS2 MTRNR2L3 MOCS3 DPM1 DBNDD2 PIGT LOC100131496 MIR3194 SLC2A4 GLB1 MAP1LC3A MIR548AG2 AHDC1 ASGR1 MAGI1-AS1 DYNLRB1 PDCD6IP MAGI1-IT1
GPS2 TMEM43 UBE2V1 RYBP EIF5A NEURL4 LOC100506175 YBX2 MIR3616 PREX1 CHCHD4 MIR3134 ADAMTS9-AS2 LOC100291105 LOC100130157 GPR27 NUP210 SLC9A8 XPC LOC389607 ITCH CSNK1G2 TXNDC17 CAPN7 SPATA2
ADAMTS9 FOXP1 DEFB115 PROK2 EIF4E3 FGD5P1 DEFB116 ANKRD28 LINC00877 BMP7 MIR3136 TMF1 ACAP1 FGD5-AS1 PRICKLE2-AS1 RBM38 LINC00994 PHACTR3 SPINT4 MIR4272 TRNT1 CRBN FOXP1-IT1 SH3BP5-AS1 ALOX15P1
MIR4520-1 MIR4520-2 MED31 MIR644A C17orf100 TPRXL COL6A4P1 FBXO39 WFDC2 MIR1284 CLEC10A LOC100506384 SPAG16 CHRNB1 UBA3 SLC13A5 LMOD3 CDH26 WFDC13 TAFA4 EOGT MIR3617 COLQ MIR4270 LINC00870
RIPOR3 XAF1 EAF1 METTL6 PTGIS LSM3 KCTD11 TMEM95 MUC20 FRMD4B NR2C2 WFDC9 WFDC10A WFDC11 PELATON LINC01270 MRPS25 RBSN SH3BP5 KCNB1 MIR346 ARL6IP5 LOC729296 USP40 ERICH1
GRM7 WFDC10B FGD5 TEKT1 GFRA2 HDAC11 MIR4438 WWOX HR AGAP1 EPPIN WFDC8 PRICKLE2-AS2 ASGR2 EPPIN-WFDC6 FAM194C FHIP2B CHN1 LOC401442 CNTN4 SH2D3A NUDT18 LINC00606 SLC6A11 BACC1
BCL6B MIR497 MIR195 RNASEK-C17orf49 MIR497HG FAM90A20 GIGYF2 MIR563 MIR1302-5 RNASEK PEBP4 RNF114 HACL1 STAU1 WFDC6 ALOX12P2 PRICKLE2 SLC16A11 CNTN6 CCDC174 KCNJ13 BIN3-IT1 BIN3 NCOA3 PMEPA1
PRICKLE2-AS3 SORBS3 RPL32 PLCL2 DIS3L2 CCAR2 CUL3 LOC100506713 OXNAD1 DGKD DEFB109B USP17L1 USP17L4 FAM66B ZNF705G CASS4 SNORC PDLIM2 DOK2 PARD6B TRIP10 BTD LOC286114 C8orf58 GPR108
CRTAC1 SPINT3 ALOX12 XPO7 CAND2 HRH1 PID1 RTF2 LRRN1 MIR3714 ABCB6 DMTN IQSEC1 LOC100128644 ATG9A NGEF SLC16A13 GCNT7 BMP1 R3HCC1 SETD5 FGF17 NPPC MAP2 MIR645
MIR562 EFHD1 MIR1471 RFTN1 MIR3674 RAF1 ATP9A MAGI1 DLGAP2 DPH3 LGI3 REEP4 TMEM40 WNT7A VIL1 CHL1 SNORA7A LINC00965 FAM90A3 FAM90A15 FAM90A5 FAM90A13 SETMAR RBMS3 ANKZF1
TSEN2 NPM2 ZFAND2B RETREG2 DOCK5 USP17L3 USP17L8 FAM90A12 FAM66E MIR548I3 SLC6A6 GRIP2 THUMPD3-AS1 LOC100130451 TFAP2C STK16 GLB1L TUBA4A MITF ZNF705B ATG7 GOLGA7B DEFB4B DEFB103B FAM90A10
FAM90A14 FAM90A9 DEFB4A DEFB107B DEFB107A SPAG11B SPAG11A DEFB105A DEFB105B FAM90A8 FAM90A18 DEFB106A DEFB106B DEFB103A DEFB104B DEFB104A FAM90A7 PRR23D2 PRR23D1 FAM90A19 EGR3 LOC100130156 ASB18 PDE6D COPS7B
B4GALT5 C3 FAM209A DRC11 VAPB RHOBTB2 GBX2 DOCK10 TIMP4 MKRN2 MKRN2OS PHYHIP CLN8 C8orf74 LZTS1 FAM209B PTH2R CSTF1 FAM87A TUBA4B LOC100507156 TRIP12 SAG FBXO36 LOC286083
FBLN2 THUMPD3 USP37 CPS1 SYN2 CNOT9 PPP4R1L MYOM2 MIR596 LOC100133039 CSGALNACT1 GOLGA7B-DT ACKR3 PLCD4 LOXL2 PTPRN MIR153-1 DNAJB2 PTPRT SFTPC CHMP7 CYP27A1 KBTBD11 SH3BP4 EEF1B2
SNORA41 GCSHP3 SNORD51 NDUFS1 INO80D MIR4286 CPS1-IT1 INPP5D SNAI1 PRKAG3 CRYBA2 FEV LINC00608 CDK5R2 SLC18A1 XKR6 SCARNA5 ATG16L1 SCARNA6 RAB22A ZBP1

Low copy number (389):
OR12D2, OR12D3, MYL12A, RPA4, MIR3687-1, MIR3648-1, TEKT4P2, GDE1, AQP8, ZKSCAN2, AGAP3, ERCC4, CHP2, CEMP1, MIR3178, PDPK1, ATP6V0C, CCP110, GBX1, SLC9A7P1, TMC5, BCAR4, AMDHD2, LDAF1, MOSMO,
PDZD9, UQCRC2, CLUHP3, GSPT1, RSL1D1, PRSS27, KRABD5, ZC3H7A, ATP6V0CP3, USP49, TBCC, KCTD5, LOC647208, TP53TG3B, TP53TG3C, ERVK13-1, ABCC6P1, MIR3179-3, MIR3180-3, NOMO2, LOC81691, ACSM3, ERI2, JPT2, THUMPD1,
YBX3P1, SLC6A10P, PRPH2, CRYM, CRAMP1, ASB10, DRC11L, MRTFB, RPS15A, PADI1, TTC41P, ZNF267, TMUB1, FLJ38717, BICRAL, ZP2, ANKS4B, PEX39, RPL7L1, ABCA17P, LOC643770, TXNDC11, TMPO-AS1, ARL6IP1, HLA-DOA,
LINC00485, CDC5L, ABCA15P, SMG1, LRP1B, LINC01141, RBBP6, PTPRJ, MIR3161, NPIPB4, LOC400511, MAPK8IP3, CCNF, VWA5B1, PAH, ATF7IP2, OR1F1, SNX29P1, LOC100190986, NPIPB3, SMG1P3, MIR3680-1, MIR3680-2, LOC652276, OR1F2P,
ZNF200, MIR3925, MEFV, TMEM204, FLJ42627, RNF151, SNORA64, SNHG9, SNORA10, SNORA78, RPS2, NDUFB10, TBL3, NTHL1, NHERF2, NPW, NFYB, IFT140, UBR2, TBC1D24, LOC100289290, NTN3, TEDC2, TMPO, MIR4642,
XPO5, C12orf42, ADCY9, POLR3B, MIR206, MIR133B, RRN3P1, DRAXIN, MIR3652, OTOA, SLC7A5P2, MAPK14, MAD2L2, HCFC2, GLT8D2, ABCA3, CEP20, ZNF598, TSC2, GFER, SYNGR3, NOXO1, KLHL31, KIAA2013, GCLC,
POM121L14P, LINC00921, LOC100506922, PROC, MIR4783, HSP90B1, RN7SK, CILK1, GSTA4, LOC100131047, MIR3177, GUSBP4, IGF1, FKBP5, MSRB1, RPL3L, TDG, LOC732360, UQCC6, MIR5690, POLH, PKHD1, MIR1290, IGSF6, METTL9,
VASN, PKD1, FBXO6, FBXO2, MIR1225, FBXO44, LOC390705, LOC100507221, TP53TG3D, ANKRD66, RCAN2, MIR3180-5, MIR4516, ASCL1, RNPS1, LOC400743, ENPP5, PLOD1, MIR4717, MIR3677, MIR940, MFN2, CREBBP, ECI1, IFT38,
MLST8, SAP130, C16orf90, CASKIN1, NAA60, CACNB4, SFT2D3, TRAF7, PLA2G7, SNORD60, SNHG19, RAB26, AMMECR1L, POLR2D, WDR33, E4F1, IWS1, DNASE1L2, BRICD5, PGP, MIR4695, PAM16, FBXO9, PLA2G2C, UBXN10,
MIR4303, MIR4495, SNORA53, TRAP1, LRRC1, BTNL2, CAMK2N1, DNAAF8, RMST, MIR1251, SLC25A3, COL21A1, CORO7-PAM16, BTBD9-AS1, PADI3, GLO1, WNT4, AGO4, AGO1, OPN5, MAP3K2, MIR135A2, SLC26A8, MUL1, UGGT1,
ZFAND3, CORO7, ZNF597, TSBP1, HLA-DQA2, NBPF1, LOC440570, RUNX2, MST1P2, RNU1-3, FAM231A, CROCCP2, FAM231B, RNU6-36P, GLIS2, KIAA0319L, ENPP4, FAM43B, ZNF75A, TP53TG3, DST, NUDT16L1, MRPS34, NME3, OR2C1,
MTRNR2L4, ZSCAN32, IGFALS, EME2, SPSB3, NUBP2, ANKS3, ZNF174, RNU5E-1, HS3ST6, PMCH, MST1L, FAM231C, RNU1-4, TMEM176A, TMEM176B, LMF1, BEND6, IKBIP, MLIP, ZNF263, TIGD7, HAGH, HLA-DQB2, MIR3135B,
MZT2A, TUBA3D, LOC150776, MIR4784, STPG1, FAHD1, CYP39A1, RCC2, TNFRSF8, NPPA, NPPA-AS1, MIR5683, NPPB, LOC401010, TNFRSF17, LOC100653162, SRPK1, MLIP-IT1, KIAA1586, DNAH8, ESPNP, MZT2B, TUBA3E, MIR5590, SMPD4,
MEIOB, NLRC3, EPHA7, MIR3679, CLCN6, ARHGEF4, FAM168B, BMP5, ACTR3B, CD2AP, MIR4632, ZNF451, MIR4418, ACMSD, LOC151121, SNRPC, POTEKP, LOC100507460, TFAP2D, TFAP2B, LINC03124, HLA-DOB, HCG23, PTCHD4, LINC00254,
CCDC74A, RAB6D, LOC440910, POTEE, PTX4, LYPD6, LINC01120, BAG2, GRHL3, TELO2, FMNL2, RNU1-1, RAB6C, RAB6C-AS1, LOC389033, MED15P9, CCDC74B, POTEF, TDRD6, MCM6, APAF1, DARS1, TNFRSF1B, CCNT2-AS1, HCRTR2,
HMGCLL1, KCTD20, CPLANE2, NXPH2, PLEKHB2, LOC284632, GFRAL, MIR3972, NUDT3, KCNC2, IFNLR1, SLC25A27, LCT, SACK1B

Set: NCI-H1793
disease: adenocarcinoma; non-small cell lung cancer (Cell Line Ontology, CLO_0008020)
